graft-versus-host disease
Caenorhabditis elegans, Alliance of Genome Resources disease annotations

An immune system disease that is characterized by recognition by mature donor T cells, that contaminate the allogeneic bone marrow, of the recipient's tissue as foreign, causing a severe inflammatory disease characterized by rashes, diarrhea, and liver disease, and that has material basis in an associated with variation in the interleukin-10 gene (IL10) on chromosome 1q32.

Identifier: DOID:0081267
Synonyms: Graft-Versus-Host Diseases; Graft vs Host Disease; Graft-vs-Host Diseases; GVHD; GVHDS; Homologous Wasting Disease
Parent terms: is a immune system disease
Evidence codes: IEA electronic annotation

Associated genes (9):
- gst-10 (Glutathione S-transferase P 10;glutathione transferase): implicated via orthology, IEA based on GSTM1 (Hsa)
- gst-23 (Glutathione S-transferase): implicated via orthology, IEA based on GSTM1 (Hsa)
- hsp-1 (Heat shock protein hsp-1): marker via orthology, IEA based on Hspa8 (Rno); IEA based on Hspa1a (Rno), Hspa1b (Rno)
- mlt-11 (Papilin): marker via orthology, IEA based on TFPI (Hsa)
- mthf-1 (putative methylenetetrahydrofolate reductase (NADPH)): implicated via orthology, IEA based on MTHFR (Hsa)
- ptpn-22 (Protein-tyrosine-phosphatase): implicated via orthology, IEA based on PTPN22 (Hsa)
- pvf-1 (Platelet-derived growth factor (PDGF) family profile domain-containing protein): marker via orthology, IEA based on PDGFB (Hsa)
- tag-290 (BPTI/Kunitz inhibitor domain-containing protein): marker via orthology, IEA based on TFPI (Hsa)
- Y55F3BR.2 (BPTI/Kunitz inhibitor domain-containing protein;EB domain-containing protein): marker via orthology, IEA based on TFPI (Hsa)
